Organism: Homo sapiens
Source: ChEA3 tissue library, all tissues
Content: genes co-expressed with the factor in samples of this tissue

Co-expressed genes (300):
PIWIL4, MAGEB16, MAGEB2, ZNF541, DCAF12L1, IFNL4, ZNF75BP, C19orf84, TEX11, RHOXF1, RAP1BP1, ARB2BP, HSF2, RP11-466G12.2, RANP5, RP1-203P18.1, NUTM1, SAGE1, C14orf93, STK31, SLITRK1, NDUFB1P2, CT45A10, DPPA2, MATR3,
RPL23AP36, MORC1, PDCD6IPP1, DNAH8, CIAPIN1P, SLC8A3, ZPBP, DPYSL2, DAB1, CHEK2P2, LURAP1, FANCM, RBM46, ACTBP12, R3HCC1L, CTC-527H23.1, ANKRD31, OTOP2, PPIAP30, DBT, AC000041.10, TDRD9, OBI1, DCAF4L1, AC069282.6,
PCDHA12, FBXL4, DDX4, KB-1396H2.2, PELI2, MAP4K3, PIGFP1, CNTNAP3P2, TDRP, C5orf47, ARL4D, RCOR3, KTI12, SMAD5, RP11-170N16.2, SNX25P1, SPTLC1, HSD3BP4, ZNF180, RP11-173E2.1, AC073415.2, USP31, GMFB, SLC10A7, RP3-419C19.3,
ALG1L10P, PASD1, DEUP1, CCDC117, PMS2CL, RASA2, SULT1C5P, RP11-478C6.2, CDK17, PRDX1P1, KIAA1958, SLC6A15, CAPRIN2, FOXL2, RP11-212F11.1, KCNV2, BTF3P12, LEMD3, ADD2, SEPTIN11, ELAVL2, B4GALT3, BPIFB9P, SRRM1P3, ST8SIA2,
RPSAP43, MTND4P9, LHX9, LNX1, AC008522.1, CXADR, CTD-2301A4.1, DRAXIN, ARHGAP20, THUMPD1, VN2R19P, ZNF197, ZIM2, ARMCX2, ZNF451, PITPNB, MRM2, MTCO2P19, CDH12P2, PGPEP1L, RASAL2, RP11-258C19.4, ERC2, RARS2, H2BW2,
ZNF235, BRWD1, PARP2, RP11-579O24.1, C1orf52, TMEM108, BCAS2P1, UBR3, PAQR3, HDGFL1, ZFP82, HARS2, DCAF4L2, SHQ1, RP11-321A17.3, DAZL, VSTM4, PRICKLE1, RAB14, ASNS, SYNPR, PRDM7, SIAH3, NBEA, CPSF4,
POLB, RICTOR, AMHR2, SNX7, RP11-49C9.2, PRSS12, SEC24A, RP11-43F13.1, POLR3D, ACBD6, TRIM50, ALDH7A1, LRP8, FBXW4P1, ARRDC4, ABCG5, MORF4L1P4, CICP4, ACTR6, BEND3P1, HDAC2, DCTN4, TAF7, RAET1L, BCL11A,
SSX2B, CDCA2, RP11-463O9.1, TSN, WSB1, AK3P3, ZNF525, RP11-119H12.1, ZNF334, DRC11, METTL4, SRSF12, PIWIL2, ZFAND6, CTB-16J4.1, KLHL12, AC009963.3, CTD-2568A17.1, ZNF112, ANKAR, AC087163.2, PNPT1P1, SEPTIN14P8, RP11-62H7.3, CDH6,
HMGN2P28, CNTN5, HUS1, ZNF236, MTRR, FOXD4L1, SLC22A15, KLHL28, SSX2, PABPC1P3, COQ5, MMAA, RIOK1, PJA1, HACD3, DCX, MLLT10P2, CES5AP1, HNRNPA1P27, LRRC49, SINHCAF, C14orf39, PPARGC1B, ZZZ3, BRD3OS,
LRRTM2, MINDY4, COPB1, SPATA46, ELP2, NXF2, MOV10L1, ATP6V1G1P7, WASF1, NFIB, RP11-74C1.2, RP11-214J9.1, ARFGAP3, GOLGA6L9, FNBP1L, LDHC, KLF7, MAK, CCDC83, ZMYM4, MARCHF6, LLNLR-285B5.1, AMER2, TCF12, HMGCR,
IPPK, TRMT61A, AACSP1, TIMM21, NAP1L3, HENMT1, CCT8, PFDN1, RBPJ, ERCC5, MTCYBP14, CCDC163, ZCWPW1, AC007906.1, LINC03124, TRNAU1AP, UBBP4, MIEF2, FAM110B, CIART, FBXO31, ZC3H14, RP11-762H8.2, RP11-74M13.4, FAM218A,
ANKRD20A19P, CTTNBP2NL, MDGA2, RP11-54D18.2, ENPP7P11, FAM217B, RFLNA, AC114812.9, DSCR8, BBS9, NUFIP1, RP11-359H18.2, SHOC2, SLC46A2, MPPED1, FAM90A2P, ABCE1, WDR41, TOP3B, SET, ANAPC7, RMC1, YTHDF2, FIGNL1, SPMIP4

Transcription factor: ZNF311 (zinc finger protein 311)
